Disease: proteosome-associated autoinflammatory syndrome 2
Species: Xenopus laevis
Database: Alliance of Genome Resources disease annotations
Description: A proteasome-associated autoinflammatory syndrome that is characterized by severe inflammatory neutrophilic dermatitis, autoimmunity, and variable immunodeficiency and that has material basis in heterozygous mutation in the POMP gene on chromosome 13q12.
Identifier: DOID:0060914
Synonyms: POMP-RELATED CONDITION; PRAAS2
Parent terms: is a autosomal dominant disease; is a proteasome-associated autoinflammatory syndrome
Evidence codes: IEA electronic annotation

Associated genes (2):
- pomp.L (proteasome maturation protein L homeolog): implicated via orthology, IEA based on POMP (Hsa)
- pomp.S (proteasome maturation protein S homeolog): implicated via orthology, IEA based on POMP (Hsa)
